Organism: Homo sapiens
Source: Gene Ontology annotations
Aspect: biological process
Evidence codes: IDA direct assay; IEA electronic annotation; IMP mutant phenotype; ISS sequence or structural similarity

Genes annotated directly (9):
- BMPR1A (bone morphogenetic protein receptor type 1A): involved in, IMP (occurs in pulmonary artery) PMID:18667463
- SLIT2 (slit guidance ligand 2): involved in, IDA PMID:16439689
- TRIB1 (tribbles pseudokinase 1): involved in, IMP PMID:17452330
- NDRG4 (NDRG family member 4): involved in, IDA PMID:12755708
- PPARD (peroxisome proliferator activated receptor delta): involved in, IEA
- SERPINE1 (serpin family E member 1): involved in, IDA PMID:8837777
- IGFBP3 (insulin like growth factor binding protein 3): involved in, IDA PMID:10766744; IEA
- LRP1 (LDL receptor related protein 1): involved in, ISS
- IGFBP5 (insulin like growth factor binding protein 5): involved in, IDA PMID:10766744; IEA

Further genes annotated to more specific terms (27):
- ADIPOQ (adiponectin, C1Q and collagen domain containing)
- AIF1 (allograft inflammatory factor 1)
- BMP4 (bone morphogenetic protein 4)
- CORO1B (coronin 1B)
- GSTP1 (glutathione S-transferase pi 1)
- MEF2C (myocyte enhancer factor 2C)
- MIR1298 (microRNA 1298)
- MIR137 (microRNA 137)
- MIR140 (microRNA 140)
- MIR15A (microRNA 15a)
- MIR182 (microRNA 182)
- MIR21 (microRNA 21)
- MIR214 (microRNA 214)
- MIR218-1 (microRNA 218-1)
- MIR223 (microRNA 223)
- MIR34A (microRNA 34a)
- MIR362 (microRNA 362)
- MIR424 (microRNA 424)
- MIR503 (microRNA 503)
- MIR638 (microRNA 638)
- MIR665 (microRNA 665)
- MIRLET7B (microRNA let-7b)
- MYOCD (myocardin)
- NFE2L2 (NFE2 like bZIP transcription factor 2)
- PRKG1 (protein kinase cGMP-dependent 1)
- PTPN1 (protein tyrosine phosphatase non-receptor type 1)
- TPM1 (tropomyosin 1)

GO term: negative regulation of smooth muscle cell migration
Any process that stops, prevents, or reduces the frequency, rate or extent of smooth muscle cell migration.
Identifier: GO:0014912
Parent terms: is a regulation of smooth muscle cell migration; is a negative regulation of cell migration
Regulates: negatively regulates smooth muscle cell migration
Child terms with annotated genes: negative regulation of smooth muscle cell chemotaxis (5); negative regulation of vascular associated smooth muscle cell migration (24)
